Organism: Mus musculus
Source: Mouse Genome Informatics, Mammalian Phenotype annotations of single-gene genotypes

Genes whose perturbation gives this phenotype (1):
- Dnah5 (dynein, axonemal, heavy chain 5): Dnah5<b2b002Clo>/Dnah5<b2b002Clo>

Further genes annotated to more specific terms (87):
Tnf, Flna, b2b1432Clo, Hhex, Dzip1, Adam17, Dock1, b2b999Clo, Dnah11, Xpnpep1, Foxm1, Ntf3, Tgfb2, Cfap53, Cxcr4, Zfpm2, Megf8, Kl, Mrgprd, Morc2a, Efna1, Cc2d2a, Gja5, Sh3pxd2b, B9d2,
Pax3, Pkd1, b2b3077.2Clo, Arid2, Nkx2-5, b2b635Clo, Lefty1, Smad6, Efnb2, b2b3077Clo, Lefty2, Myh10, Mmp21, Rxra, b2b913Clo, Pierce1, Gata4, Pdlim7, Kdm1a, Col18a1, b2b1639Clo, Fbn1, Ntrk3, Chtop, Tns1,
Hey2, Setd5, Hbegf, Foxj1, Idua, Nf1, Ccn1, b2b520Clo, Dchs1, b2b464Clo, Cited2, Nfatc1, Galnt1, Sirt1, Anks6, Fgfrl1, Cybb, Cntrl, Arsb, Sh3pxd2a, b2b3183Clo, Pitx2, Psme4, Adam19, Erbb3,
Tll1, Ift140, Shroom3, Ptpn11, Igf2r, Gpc3, Ptcra, Nr1d2, b2b1709Clo, Daw1, b2b246Clo, b2b1519Clo

Phenotype: abnormal heart atrium and ventricle connection
any anomaly in the in the position or pattern of the connection site of the heart atrium to the ventricles, usually occurring through the atrioventricular valves
Identifier: MP:0010435
Synonyms: abnormal atrioventricular connection; abnormal AV connections; abnormal VA connections
Parent terms: is a abnormal heart morphology
Child terms with annotated genes: abnormal atrioventricular valve morphology (82); double inlet heart left ventricle (7); double inlet heart right ventricle (2); biventricular, discordant atrioventricular connection (3); biventricular, ambiguous atrioventricular connection (2)
